Set: 14871811-Table3
Species: Homo sapiens
Database: Harmonizome dataset GeneSigDB Published Gene Signatures
Study: PMID:14871811
Link: http://genesigdb.org/genesigdb/signaturedetail.jsp?signatureId=14871811-Table3
Set type: PubMedID
Association: gene-PubMedID associations by PubMedID of publication reporting gene signature
Measurement: association by data aggregation

Genes (39):
BST2, CCL19, CCND1, COL1A1, COL1A2, COL3A1, COL5A1, COL6A3, CTSK, FN1, H3-3B, HTRA1, IFI44L, IFI6, IFIH1, IMPACT, MLPH, MMP11, MMP13, MYOF, NAT1, NME1, NME2, NUP205, PBX1,
PDGFRB, PLAU, POSTN, PRLR, SPARC, STC2, SUB1, SULF2, TBL1X, TFAP2B, THBS2, TPBG, VCAN, XBP1
